Organism: Homo sapiens
Source: miEAA, NPInter mature

microRNAs (15):
hsa-miR-1231, hsa-miR-1269a, hsa-miR-193a-3p, hsa-miR-2054, hsa-miR-30a-3p, hsa-miR-30b-3p, hsa-miR-30c-1-3p, hsa-miR-30d-3p, hsa-miR-30e-3p, hsa-miR-4330, hsa-miR-548k, hsa-miR-548n, hsa-miR-890, hsa-miR-934, hsa-miR-96-3p

microRNA set: ALG10
